Organism: Homo sapiens
Source: Probes & Drugs

Targets (12):
- GYRA: inhibitor; biochemical pActivity 4.0; drug target
- LMNA (lamin A/C): biochemical pActivity 6.05
- CYP1A2 (cytochrome P450 family 1 subfamily A member 2): biochemical pActivity 4.65
- PKM (pyruvate kinase M1/2): biochemical pActivity 4.28
- PTGS1 (prostaglandin-endoperoxide synthase 1): biochemical pActivity 5.14
- HSD17B10 (hydroxysteroid 17-beta dehydrogenase 10): biochemical pActivity 6.9
- GYRB: inhibitor; biochemical pActivity 4.0; drug target
- RORC (RAR related orphan receptor C): biochemical pActivity 5.55
- ABCC4 (ATP binding cassette subfamily C member 4 (PEL blood group)): cellular pActivity 4.24
- NFKB1 (nuclear factor kappa B subunit 1): biochemical pActivity 8.46
- BLM (BLM RecQ like helicase): biochemical pActivity 8.15
- KDM4E (lysine demethylase 4E): biochemical pActivity 4.5

Compound: NALIDIXIC ACID
